Organism: Xenopus laevis
Source: Gene Ontology annotations
Aspect: biological process
Evidence codes: IEA electronic annotation

Genes annotated directly (2):
- cbs.L (cystathionine-beta-synthase L homeolog): acts upstream of or within, IEA
- cbs.S (cystathionine-beta-synthase S homeolog): acts upstream of or within, IEA

Further genes annotated to more specific terms (3):
- apip.S (APAF1 interacting protein S homeolog)
- adi1.L (acireductone dioxygenase 1 L homeolog)
- cth.L (cystathionine gamma-lyase L homeolog)

GO term: homocysteine metabolic process
The chemical reactions and pathways involving homocysteine, the amino acid alpha-amino-gamma-mercaptobutanoic acid. Homocysteine is an important intermediate in the metabolic reactions of its S-methyl derivative, methionine.
Identifier: GO:0050667
Synonyms: Hcy metabolic process; Hcy metabolism; homocysteine metabolism
Parent terms: is a sulfur amino acid metabolic process; is a non-proteinogenic amino acid metabolic process
Child terms with annotated genes: transsulfuration (1); L-methionine cycle (2)
